GO term: histone locus body
Species: Bos taurus
Database: Gene Ontology annotations
Description: A nuclear body associated with the histone gene locus that is thought to contain all of the factors necessary for histone mRNA transcription and pre-mRNA processing. In Drosophila, U7 snRNP is located in the histone locus body rather than the distinct Cajal body.
Identifier: GO:0035363
Synonyms: HLB
Parent terms: is a nuclear ribonucleoprotein granule
Aspect: cellular component
Evidence codes: IEA electronic annotation; ISS sequence or structural similarity

Genes annotated directly (5):
- ICE2 (interactor of little elongation complex ELL subunit 2): located in, ISS
- ZC3H8 (zinc finger CCCH-type containing 8): located in, IEA
- CRAMP1 (cramped chromatin regulator homolog 1): is active in, IEA
- ELL (elongation factor for RNA polymerase II): located in, IEA
- ICE1 (interactor of little elongation complex ELL subunit 1): located in, IEA
